microRNA set: cellular response to unfolded protein (GO:0034620)
Species: Mus musculus
Database: miEAA, GO Annotations indirect mature

microRNAs (5):
- mmu-miR-129-5p
- mmu-miR-136-5p
- mmu-miR-149-5p
- mmu-miR-666-3p
- mmu-miR-7b-5p
